Organism: Mus musculus
Source: CellMarker 2.0
Tissue: Pancreas
Condition: normal

Marker genes (5):
- ILC2: experiment (PMID 34973294)
- Gata3 (GATA binding protein 3): experiment (PMID 34973294)
- Rora (RAR-related orphan receptor alpha): experiment (PMID 34973294)
- Il5 (interleukin 5): experiment (PMID 34973294)
- Areg (amphiregulin): experiment (PMID 34973294)

Cell type: Regulatory T(Treg) cell, Pancreas
Cell Ontology: CL:0000815
Papers: Loss of Rnf43 Accelerates Kras-Mediated Neoplasia and Remodels the Tumor Immune Microenvironment in Pancreatic Adenocarcinoma. Gastroenterology 2022 (PMID 34973294)
